Phenotype: resistance to chemicals: normal (linolenic acid)
Species: Candida albicans SC5314
Database: Candida Genome Database phenotype annotations
Parent terms: is a resistance to chemicals: normal

Genes whose perturbation gives this phenotype (4):
- PST1 (Pst1p): null, homozygous diploid, classical genetics PMID:26325183
- PST2 (Pst2p): null, homozygous diploid, classical genetics PMID:26325183
- PST3 (flavodoxin-like fold family protein): null, homozygous diploid, classical genetics PMID:26325183
- YCP4 (flavodoxin-like fold family protein): null, homozygous diploid, classical genetics PMID:26325183
